Drugs and their targets in the Therapeutic Target Database (DSigDB)
Organism: Homo sapiens

10-formyl-5,8,10-trideazafolic acid: inhibitor of GART
Glycineamide ribonucleotide: inhibitor of GART
Lometrexol: inhibitor of GART, DHFR, PDF
Afegostat tartrate: inhibitor of GBA; drug s of GBA
CHEMBL589341: inhibitor of GBA
(2R,3S,4S,5R)-2-propylpiperidine-3,4,5-triol: inhibitor of GBA
L-Isofagomine: inhibitor of GBA
CHEMBL110830: inhibitor of GBA
CHEMBL590070: inhibitor of GBA
CHEMBL1090540: inhibitor of GBA
CHEMBL1091214: inhibitor of GBA
acetylglucosamine: inhibitor of GBA, ACE
myo-inositol: inhibitor of GBA, CDIPT
Isofagomine: inhibitor of GBA, PYGM
CHEMBL413209: inhibitor of GCGR
Glucagon recombinant: drug s of GCGR
CHEMBL412560: inhibitor of GCGR
CHEMBL437282: inhibitor of GCGR
CHEMBL413666: inhibitor of GCGR
Ledacrine: drug s of GCGR
Des-His1[Glu9]glucagon-NH2: inhibitor of GCGR
CHEMBL526383: inhibitor of GCGR
8-Hydroxyguanine: inhibitor of GCH1
CHEBI:57299: agonist of P2RY2; inhibitor of GCH1
GUANOSINE TRIPHOSPHATE: inhibitor of GCH1
lonidamine: inhibitor of GCK; drug s of GCK
PSN-101: activator of GCK; drug s of GCK
CHEMBL381434: activator of GCK
TOFOGLIFLOZIN: activator of GCK; drug s of GCK
BUTHIONINE SULFOXIMINE: inhibitor of GCLM
Cystamine dihydrochloride: inhibitor of GCLM
(2S)-2-azaniumyl-4-(butylsulfonimidoyl)butanoate: inhibitor of GCLM
Phytomenadione: cofactor of F2, GGCX; drug s of GGCX
anisindione: inhibitor of GGCX; drug s of GGCX
Ibutamoren: drug s of GHR
AC1OCFEW: agonist of GHR; drug s of GHR
386264-39-7: agonist of GHR; drug s of GHR
SERMORELIN: drug s of GHRHR
Egrifta: drug s of GHRHR
Ulimorelin: agonist of GHSR; drug s of GHSR
